Organism: Mus musculus
Source: Gene Ontology annotations
Aspect: biological process
Evidence codes: IDA direct assay; IEA electronic annotation; IEP expression pattern; IMP mutant phenotype; ISO sequence orthology

Genes annotated directly (6):
- Gdnf (glial cell line derived neurotrophic factor): involved in, IEP PMID:10322633; ISO; IEA
- Grem1 (gremlin 1, DAN family BMP antagonist): involved in, IDA PMID:17522159
- Pax2 (paired box 2): involved in, IEP PMID:10322633
- Pax8 (paired box 8): involved in, IEA
- Sall1 (spalt like transcription factor 1): involved in, IMP PMID:11688560; IEA
- Six2 (sine oculis-related homeobox 2): involved in, IEP PMID:10322633

Further genes annotated to more specific terms (1):
- Smo (smoothened, frizzled class receptor)

GO term: mesenchymal to epithelial transition involved in metanephros morphogenesis
A transition where a mesenchymal cell establishes apical/basolateral polarity,forms intercellular adhesive junctions, synthesizes basement membrane components and becomes an epithelial cell that will contribute to the shaping of the metanephros.
Identifier: GO:0003337
Parent terms: is a epithelial cell differentiation involved in kidney development; is a mesenchymal to epithelial transition; part of metanephric renal vesicle morphogenesis
Child terms with annotated genes: mesenchymal to epithelial transition involved in metanephric renal vesicle formation (1)
